positive regulation of fibrinolysis
Canis lupus familiaris, Gene Ontology annotations

Any process that activates, maintains or increases the frequency, rate or extent of fibrinolysis, an ongoing process that solubilizes fibrin, resulting in the removal of small blood clots.

Identifier: GO:0051919
Synonyms: up regulation of fibrinolysis; up-regulation of fibrinolysis; upregulation of fibrinolysis
Parent terms: is a negative regulation of blood coagulation; is a positive regulation of biological process; is a regulation of fibrinolysis
Regulates: positively regulates fibrinolysis
Aspect: biological process
Evidence codes: IEA electronic annotation

Genes annotated directly (1):
- F12 (coagulation factor XII): involved in, IEA
